telomeric repeat DNA binding
Gallus gallus, Gene Ontology annotations

Any molecular function by which a gene product interacts selectively and non-covalently with a telomeric DNA repeat sequence.

Identifier: GO:0042162
Synonyms: telomeric repeat binding
Parent terms: is a sequence-specific DNA binding
Child terms with annotated genes: double-stranded telomeric DNA binding (7); single-stranded telomeric DNA binding (9); telomeric G-quadruplex DNA binding (2)
Aspect: molecular function
Evidence codes: IBA biological aspect of ancestor; IEA electronic annotation; ISS sequence or structural similarity

Genes annotated directly (5):
- ACD (adrenocortical dysplasia homolog): enables, IEA; IBA
- POT1 (protection of telomeres 1): enables, IEA; ISS
- TERF2 (telomeric repeat binding factor 2): enables, IEA; ISS
- XRCC5 (X-ray repair cross complementing 5): enables, IEA; IBA
- XRCC6 (X-ray repair cross complementing 6): enables, IEA; IBA

Genes annotated directly: enables, IEA (9):
PIF1, UPF2, HMBOX1, TP53BP1, HNRNPD, UPF1, SMG1, ZBTB10, TERF1

Genes annotated directly: enables, IBA; IEA (6):
UPF3A, STN1, TEN1, SMG6, SMG5, A0A8V0XUV6

Genes annotated directly: enables, IBA (5):
- RPA2 (replication protein A2)
- TERF2IP (TERF2 interacting protein)
- CTC1 (CTS telomere maintenance complex component 1)
- SMG7 (SMG7, nonsense mediated mRNA decay factor)
- TELO2 (telomere maintenance 2)

Further genes annotated to more specific terms (7):
RAD50, NABP2, RPA1, WRN, BLM, PURA, ZBTB48
